Gene set: SATB2 LRRC7 positive cells in Heart
Species: Homo sapiens
Database: Enrichr library Descartes Cell Types and Tissue 2021
Set type: marker genes of a cell type
Resource: https://descartes.brotmanbaty.org/bbi/human-gene-expression-during-development/

Genes (129):
MPPED1, FABP7, MSRA, MIR9-2HG, FOXG1, TMEM158, ADGRB2, KCNC2, CSMD2, SOX11, ANO4, RNU6-181P, GABRA6, CAMKV, LMO3, GPR85, GABRG1, B3GAT1, LRP1B, SHISAL1, SCRT2, NEUROD2, FUT9, KCNF1, MIR9-1HG,
PI4KAP2, TBR1, ZBTB18, MIR124-1HG, POU3F3, KIAA0319, ATP2B2, CACNA1A, CACNA1E, PCDH11Y, JAZF1-AS1, BTBD17, SCN1A, UNC5D, RORB, SEZ6, CHRNA4, GRM3, FAM9B, C8orf34, CSMD3, ARPP21, CALN1, ZNG1E, CACNG3,
SATB2, NEUROD1, INTS4P1, RAPGEFL1, CDH4, GABRA5, DISP3, GPR12, PTPRD, GAD2, GRIN2B, THA1P, KLHL1, SCD5, NTSR1, POU3F2, SH3GL2, NTM, SATB2-AS1, ADCY1, NCAN, LYPD6B, DPP10, GRM5, CACNG8,
HS3ST4, BMS1P1, LHX2, GABBR2, MACROD2-IT1, KCNV1, SLIT1, EMX2, FAM153CP, SYT6, HES6, SLC4A10, GRM2, USP43, BHLHE22, CACNA1I, CCBE1, LRRTM2, DRAXIN, FAT3, CSMD1, NKAIN2, GLRA2, GABRG3, KAZN,
LINC01551, FEZF2, TAFA1, PLPPR1, DOK5, NXPH3, DLX6-AS1, RN7SL481P, AFDN-DT, GRM4, PHF21B, NEUROD6, GRM1, BEST4, DAB1, ZDHHC22, TOX3, NELL2, PACSIN1, TRPC5, CADM2, IGDCC3, NOVA1-DT, MIR124-2HG, SLC6A11,
MIR9-3HG, PAPPA2, ITPRID1, PCDH11X
